glycosylphosphatidylinositol-N-acetylglucosaminyltransferase (GPI-GnT) complex
Xenopus tropicalis, Gene Ontology annotations

An enzyme complex that catalyzes the transfer of GlcNAc from UDP-GlcNAc to an acceptor phosphatidylinositol, the first step in the production of GPI anchors for cell surface proteins. The complex contains PIG-A, PIG-C, PIG-H, PIG-Q, PIG-P, and DPM2 in human, and Eri1p, Gpi1p, Gpi2p, Gpi15p, Gpi19p, and Spt14p in budding yeast.

Identifier: GO:0000506
Synonyms: GPI-GlcNAc transferase complex; GPI-GnT complex; GPI-N-acetylglucosaminyltransferase complex
Parent terms: is a membrane protein complex; is a endoplasmic reticulum protein-containing complex; is a transferase complex; part of endoplasmic reticulum membrane
Aspect: cellular component
Evidence codes: IBA biological aspect of ancestor; IEA electronic annotation

Genes annotated directly (3):
- piga (phosphatidylinositol glycan anchor biosynthesis class A): part of, IEA; IBA
- pigc (phosphatidylinositol glycan anchor biosynthesis class C): part of, IBA
- pigh (phosphatidylinositol glycan anchor biosynthesis class H): part of, IEA; IBA
